Organism: Homo sapiens
Source: Human Reference Atlas ASCT+B tables
Organ: kidney
References: PMID:31249312, PMCID:PMC6597610; https://doi.org/10.1038/s41467-019-10861-2; PMID:32358040; https://doi.org/10.1681/ASN.2020010071; https://doi.org/10.1038/s41586-020-2941-1

Gene markers (4):
AQP2, AQP3, FXYD4, SCNN1G

Protein markers (1):
AQP2

Cell type: Connecting Tubule Principal Cell, kidney
Located in: Connecting Tubule
